CD8-positive, gamma-delta intraepithelial T cell differentiation (GO:0002305)
Homo sapiens, miEAA, GO Annotations indirect mature

microRNAs (4):
hsa-miR-148b-3p, hsa-miR-26b-5p, hsa-miR-335-5p, hsa-miR-9-5p
